# LUBAC complex

Organism: Homo sapiens
Source: Gene Ontology annotations
Aspect: cellular component
Evidence codes: IBA biological aspect of ancestor; IDA direct assay; IEA electronic annotation; IPI physical interaction

A ubiquitin ligase complex that catalyzes linear head-to-tail polyubiquitin conjugation on its targets. In human the complex consists of RBCK1, RNF31 and SHARPIN, and has an MW of approximately 600 kDa, suggesting a heteromultimeric assembly of its subunits. LUBAC stands for Linear Ubiquitin Chain Assembly Complex.

Genes annotated directly (4):
- OTULIN (OTU deubiquitinase with linear linkage specificity): colocalizes with, IEA
- RBCK1 (RANBP2-type and C3HC4-type zinc finger containing 1): part of, IDA PMID:17006537; IDA PMID:21455173; IDA PMID:21455180; IPI PMID:21455180; 6 more
- RNF31 (ring finger protein 31): part of, IDA PMID:17006537; IDA PMID:21455173; IDA PMID:21455180; IPI PMID:21455180; 5 more
- SHARPIN (SHANK associated RH domain interactor): part of, IDA PMID:21455173; IDA PMID:21455180; IPI PMID:21455180; IDA PMID:21455181; 5 more

Identifier: GO:0071797
Parent terms: is a ubiquitin ligase complex
